# Aicda (activation-induced cytidine deaminase)

Organism: Mus musculus
Source: ChIP-Atlas target genes
Method: ChIP-seq peaks within 1 kb of the transcription start site, averaged over public experiments; at most 1,000 genes are listed

Genes ranked by mean peak score (1000):
Sspn, Mrpl44, Eid1, Pip4p1, Asmt, Fam149b, Ecd, Eya3, Tmco1, Rps21, Nek9, Psma6, Scrn3, Cirsr, Romo1, Nfs1, Clns1a, Srp19, Cstf2t, Manbal, Ppih, Usp30, Med23, Psmg3, Atp6v1h,
Slirp, Nrp, Alkbh1, Epn1, Myg1, Dmap1, Exoc3, Snrnp27, Ppip5k2, Gin1, Drg2, Mrpl1, Mrpl20, Twnk, Mrpl43, Cstf1, Aurka, Zfp292, Immt, Ube2j2, Rpf1, Kctd5, Ube2g2, Ints12, Gstcd,
Dus1l, Tmem68, Tgs1, Mrps18a, Uba2, Snrpe, Alkbh3, Pnisr, Larp4, Dcp1a, Ddhd2, Yae1d1, Ccz1, Rars1, Nup107, Zfp668, Zfp646, Zpbp, Rrs1, Rps29, Psmg1, Klhl20, Mettl6, Eaf1, Ccnh,
Ybey, Mcm3ap, Exoc1, Thumpd3, Tent2, Fbxw8, Rrp15, Fam8a1, Dcun1d5, Dnajc24, Oasl1, Vps25, Rgl2, Tatdn1, Ndufb9, Klhdc4, Rsad1, Pxk, Pip5k1c, Rps7, Snrnp200, 1810024B03Rik, Kat8, Zfp560, Wdr36,
Klhdc8b, Ccdc71, Cdc16, Vmn2r4, Ddx46, Imp4, Vma22, Bms1, Pdap1, Bud31, Stpg2, Hdhd2, Eif2b2, Psmf1, Noc3l, Naca, Ip6k1, Trip13, Brd9, Eapp, Snrpc, Slf1, 2210408I21Rik, Naa20, Jmy,
Cd2bp2, Cops7a, Tssk6, Ndufa13, Nvl, Mcrs1, Bnip3, Srp54a, Yme1l1, Mastl, Ddx56, Ercc3, BC003965, Chmp2a, Shq1, Ngrn, Ndufs3, Kbtbd4, Mrpl53, Tnrc6a, Gabpa, Dgat2, Atp5pf, Tbc1d22a, Eif3l,
Mterf4, Mrpl16, Taf1c, Arpc3, Mrpl28, Ppid, Rpl37, Exosc4, Arih2, Tmem230, Fibp, Elof1, Mrps21, BC004004, Gle1, Tfip11, Supt16, Tatdn3, Nsl1, Trmt10c, Sf3a3, Nmnat1, Lzic, Mtf1, Asb6,
Zc3h10, Cox5b, Psmd7, Fam91a1, Slc35h1, Mrps22, Supt4a, Pggt1b, Tnpo3, Impact, Strap, Smu1, Ociad1, Ttc4, Sdhaf3, Atxn2, Camk2d, Trp53rkb, Sar1a, Rbm34, Rps20, Gtf2a2, Ccdc15, Btf3, Dguok,
Atp13a1, Mllt1, Mapk1ip1l, Crnkl1, Cfap61, Acp2, Gnb1, Cdk13, Mrpl3, Wdr24, Rnf20, Tbcel, Cox6a1, Yipf2, Timm29, Ubac2, Zfpl1, Cdca5, Zfc3h1, Thap2, Erlec1, Asb3, Ap3s2, Psmc2, Rsl1d1,
Snrpd2, Qpctl, Pigc, 4930558K02Rik, Sec24a, Tmem198b, Dnajc14, C330018D20Rik, Snu13, Gtpbp4, Pigm, H2bc6, Zbtb49, Lyar, Taco1, Smn1, Mfap3, Fam114a2, Edc4, Ddx55, Tomm6, Rpl28, Bbs10, Zfp26, Pex12,
Znhit6, Zfp426, Calr3, 1700030K09Rik, Mettl2, Ndufaf7, Cebpz, Cox17, Kdm4b, Mtpn, Ruvbl2, Gys1, Chchd2, Rars2, Orc3, Clcn4, Zbtb6, Tut1, Psmb4, Gps2, Gcn1, Ankrd12, Nol7, Eif4e2, Zbtb26,
Rabgap1, Ddx18, Tex14, Faf2, Minpp1, Prpf6, Hspbp1, Rps14, Nsa2, Gfm2, Kti12, Nuf2, Dnttip2, Cops9, Rbm17, Ebna1bp2, Cfap57, Prpf3, Lonp1, Catsperd, Slc25a46, Bpi, Stx16, Polr3a, Itpa,
Zcchc9, Phf5a, Med17, Aco2, Pcid2, Cul4a, Uspl1, Traip, Stmn1, Zkscan1, Rpl29, Mocs3, Dpm1, Cnot10, Mrpl21, Ighmbp2, Tmem267, Ndufa12, Zfp60, Rtel1, Cox7a2, Ccnt1, Kdm5a, Tet3, Nsrp1,
Snf8, Polr2a, Isy1, H1f2, Nip7, Cog8, Rfc3, Cacng2, Aar2, Mettl17, Tbc1d15, Srp54c, Srp54b, Tbc1d7, Trmt6, Nudcd3, Nr1h2, Mcm8, Lsm2, Cnpy3, Zfp511, Tubgcp2, Zfp276, Vps9d1, Zfp598,
Farsa, Eif1ad, Btaf1, Banf1, Mpc2, Dcaf6, Gnai3, Txnip, Srp14, Washc4, Rnf185, Hemk1, Usp19, Cc2d1b, Gga1, 4930453N24Rik, Sppl2a, Sec23ip, Npas4, Mphosph9, Mtrfr, Rps11, Llph, Tmem234, Rab5if,
Phrf1, Eif3i, Yrdc, H1f4, 1110065P20Rik, Secisbp2, Abhd17b, 1110059E24Rik, Uqcc1, Ssbp1, Ankrd28, Vps51, Eif3m, Arpc5l, Aaas, Pdss1, Mrpl58, Krr1, Dixdc1, Aurkaip1, Ddost, Topbp1, Rexo5, Eri2, Anapc15,
Palb2, Nifk, Gtf3c6, Gnl2, Dctn5, Wdr31, Rae1, Lamp1, Zswim8, Usp8, Rpl34-ps1, Rpl34, Cenpu, Dad1, Abhd4, Snrpb, Bloc1s6, Eif4a3, Hikeshi, Ddx21, Rer1, Morn1, Gtse1, Snrpd1, Rps5,
Tmem208, Fbxl9, H3c6, Spink10, Fbxo38, Ltn1, H3c7, Tsg101, Sik3, Pafah1b2, Cdk5rap1, Tmem41b, Stk11ip, Zfp672, Ubr7, Tsc2, Stoml2, Sh3bp5l, Prkab1, Nthl1, Gon7, Gm20604, Mtmr9, Polr3b, Vps45,
Top3b, Slc39a13, Sumo3, Ciart, Rbmx2, Cenph, Adrm1, Sacm1l, Ppil3, Nif3l1, 4833420G17Rik, Slx1b, Bola2, Rsl24d1, Nabp1, Mrpl23, Pik3ca, H4c11, Nat10, Wdr26, Urm1, Pex3, Adat2, Szt2, Slu7,
Pgs1, Ncbp2, Med8, Dpy19l3, Ncbp2as2, Riok3, H4c3, Acsf3, Taf7, Knl1, Gpr107, Polr2h, Mrpl30, Mitd1, Wdr48, Nme1, Ttc17, Rint1, Rack1, Trmt112, Prdx5, Tomm22, Tssc4, Rrp12, Kifc1,
Zscan25, Ing4, Rpe, Serinc1, Mtor, Rps19bp1, Polr2m, Ssr2, Tbce, Slc25a36, Ppp1r11, Ovca2, Lrrc47, Rrn3, Arfgef2, Ubl5, Fbxl12, Retreg2, Gar1, Cnppd1, H4c9, H3c15, H3c14, H2ac19, H2ac18,
Ccdc9, Rab11a, Pnkp, Ubxn6, Tor1b, Mfsd1, Knop1, Iqck, Atp6v0d1, Ube4a, Sart1, Rps6kc1, Mapkap1, Cdkl3, Sec13, Hjurp, A730008H23Rik, Phf7, H2bc12, H2ac12, Bap1, Aqr, Ruvbl1, Chordc1, Acbd6,
Mrpl39, Ipo4, Ddx24, Champ1, Smndc1, Becn1, Zfp384, Timmdc1, Tmem161b, Rab24, Prelid1, Tmem203, Afg2a, Rhbdd1, Prpf18, Nudt6, Ndor1, Ppan, Srfbp1, Raly, Psmd6, Slc33a1, Selenoo, Ap1ar, Bag6,
Scaf11, Dlst, Utp6, Snrpb2, Riok1, Hars2, Hars1, Chid1, Cage1, Snip1, H2bc4, H2ac6, Dnali1, Trp53rka, Sec11a, Gpn2, Zfp433, Slc36a1, Gm32687, Pex16, Psma5, Gtf2ird2, Actl6a, Trub2, Mrps23,
Zfp935, Calm3, Pofut2, Idh3b, Trappc6b, Gcc2, Ogfod1, Nudt21, Crtc1, Poll, Nol10, Dpcd, Grpel2, Dhx33, Txnl1, Mphosph10, Mcee, Fam120b, Yy1, Mrps34, Exosc3, Eme2, Sfi1, E2f4, Dhodh,
Usp36, Rpl8, Rpl11, Pik3r4, Ankrd42, Uqcrh, Lrrc41, Edc3, Slc25a26, Rpl30, Mff, Dnajb9, Txnl4b, Nucleolin, Dhx38, Atxn3, Sdad1, Pmpca, Lig4, Sack1f, Entr1, Ube2q1, Tmem128, Tma16, Srpra,
Ppie, Foxred1, Eef2k, Pierce2, Ccpg1, Taf9, Rad17, Ak6, Vmp1, Rexo4, Ptrh2, Krit1, Ankib1, Trmt1l, Swt1, Rpl37a, Cox10, Ubxn1, Atxn7l2, Wdr70, H4c6, H3c2, Mrpl27, Eme1, Wbp4,
Elf1, Adsl, Tob2, H2bc22, H2ac22, Tbp, Ppp1r35, Map2k5, Timm23, Parg, H4c4, Mrps35, Atg12, Ap3s1, Acbd5, Otud7b, Vps52, Tsnax, Tax1bp1, Rps18, Necap1, Cfap20, Wdr27, Mrps31, Mrpl33,
Arl4a, 1600012H06Rik, Mars1, Cacybp, Tnfaip1, Ift20, H2bc3, Fbxo31, Orc2, Ppp4c, Bacc1, Wdr3, Hgs, Arl16, Pgam5, Gid8, Eif3g, Dido1, Utp20, Pomp, Dhx16, Ago3, Zbtb17, Tgoln2, Tgoln1,
Srd5a3, Gtf2h3, Eif2b1, Zc3h13, Wdr25, Wars1, Trip4, Sde2, Lrriq3, Fpgt, Mthfr, Cox8a, Clcn6, Prmt5, Csnk2a1, Timm10b, Lrrc51, Dnajb6, Cited2, Arfip2, Zbtb40, Mapk6, H2bc13, H2ac13, Cmtm6,
Ap1b1, Sass6, Pygo2, Zfp846, Pdcd11, H4c12, Atp5mk, Mdn1, Dffb, Cep104, Zfp513, Tmem33, Tom1l2, Drc3, Atp5me, Zgpat, Zfp780b, Itgb3bp, Efcab7, Cog3, C87436, Arfrp1, Zranb2, Prkag1, Ncstn,
Mterf1a, H3c8, Ctnna3, Copa, Tufm, Gpank1, Dzip3, Csnk2b, Cip2a, Rad1, Brix1, Nedd1, 1110038F14Rik, Sec22b, Nsfl1c, H2bc9, Zfp408, AI467606, Supt7l, Slc4a1ap, Nop2, Inip, Ramac, Qdpr, Larp4b,
Eloa, Dynlt2a2, Dynlt2a3, Ddx19a, Ermardl2, Tmem223, Ilf2, Gpatch4, Fra10ac1, Trim41, Osbpl11, H4c8, Dele1, Cdc37, Zfp622, Natd1, Nudt5, Cdc123, Prpf38b, Nol6, Ttf1, Sp110, Rpl31, Mtx2, Commd2,
Ndufa6, Calm2, Brf2, Zfp239, Lcorl, Gins2, Mettl3, Eif3h, Tfb2m, Rbbp6, Rala, Prkacb, Ndufb3, Hccs, H2bc15, H2ac15, Gm15246, Hycc2, Cnst, Cmtr2, Arhgef7, Sft2d3, Rrp36, Polg2, A130010J15Rik,
Rac1, Psmb3, H2bc1, H2ac1, Dym, Tti2, Timm17a, Rfng, Mars2, Kdm4d, Gps1, Cwc15, Pld3, Mrps33, Map4k1, Eif3k, 2310022A10Rik, Polr3e, Eif3c, Alyref2, Rpl6, Mkrn2, Zbed4, Thoc5, Pcnp,
Haspin, Cfap97, Ccdc91, Aktip, Spata17, Park7, Mob2, Gpatch2, Cops8, Smg8, Rps6, Ppm1g, Mpzl3, Kat5, Zfp407, Tnrc6c, Nup155, Tasp1, Sugct, Slc39a6, Mplkip, Elp2, Cdk7, Spata31e2, Tomm20,
Sf3b2, Zfp655, Ttc33, Pramel12, Eif2s1, Brwd1, Atp6v1d, Trpm7, Uggt1, Rpl36a, Paxx, Zdhhc7, Uqcrq, Tiprl, Selenok, Polr2j, Ndufs7, H2bc11, H2ac11, Tpp2, Mphosph8, H2bc8, H2ac8, Xrcc4, Tsr3,
Trmt10a, Tmem167, Snapc4, Pih1d2, Nkapd1, Mttp, Gnptg, Taf12, Prkcsh, Odad3, Polr2k, Zfp512, Utp23, Siah1b, Morc2a, Ints1, H2bc24, H2bc23, H2ac24, H2ac23, Eif2d, Lrwd1, C1qbp, Alkbh4, Wdr37,
Lcmt2, Gins4, Commd1, Mapda, Ndufv1, Focad, Fam32a, Cpped1, Abcf1, Rnaseh2b, Ppp6c, Mterf1b, Lsm1, Bag4, Stx18, Sfswap, Pigf, Ndufb5, Mrpl47, Cript, Ric8a, Noc2l, Gnpat, Bet1l, Fsaf1,
Srp72, Pdcd7, Hps5, Gtf2h1, Utp11, Slc25a32, Dcaf13, Ublcp1, Ltv1, Tm9sf2, Lat, Herpud2, Agbl5, Zfp959, Tcte3, Shmt1, Mthfd1l, Kmt2c, Itfg2, Ermardl1, Coa4, Nup214, Ninj2, Mmaa, Las1l
